Organism: Mus musculus
Source: Alliance of Genome Resources curated wild-type expression
Aspect: anatomical structure

Genes expressed here (22):
- Sox9 (SRY (sex determining region Y)-box 9): (TS19, immunohistochemistry) PMID:31323030
- Cdh1 (cadherin 1): (TS19, immunohistochemistry) PMID:31323030; (TS19, immunohistochemistry) PMID:20003423; 2 more
- Prkci (protein kinase C, iota): (TS19, immunohistochemistry) PMID:31323030
- Casp3 (caspase 3): (TS19, immunohistochemistry) PMID:31323030
- Plagl1 (pleiomorphic adenoma gene-like 1): (TS19, RNA in situ) PMID:21305342
- Pcnt (pericentrin (kendrin)): (TS19, immunohistochemistry) PMID:20003423
- Pdx1 (pancreatic and duodenal homeobox 1): (TS19, immunohistochemistry) PMID:21270265; (TS19, immunohistochemistry) PMID:17609113; 3 more
- Lhx9 (LIM homeobox protein 9): (TS19, RNA in situ) PMID:9880598
- Gcg (glucagon): (TS19, RT-PCR) PMID:20934536; (TS19, immunohistochemistry) PMID:20170518
- Zeb1 (zinc finger E-box binding homeobox 1): (TS19, knock-in reporter) PMID:16598713
- Muc1 (mucin 1, transmembrane): (TS19, immunohistochemistry) PMID:40081783; (TS19, immunohistochemistry) PMID:20003423
- Cdkn1c (cyclin dependent kinase inhibitor 1C): (TS19, immunohistochemistry) PMID:16899237
- Golga2 (golgin A2): (TS19, immunohistochemistry) PMID:20003423; (TS19, immunohistochemistry) PMID:31323030
- Nf2 (neurofibromin 2): (TS19, immunohistochemistry) PMID:40081783
- Yap1 (yes-associated protein 1): (TS19, immunohistochemistry) PMID:31323030; (TS19, immunohistochemistry) PMID:40081783
- Neurog3 (neurogenin 3): (TS19, immunohistochemistry) PMID:17609113
- Foxa2 (forkhead box A2): (TS19, RT-PCR) PMID:20934536
- Cpa1 (carboxypeptidase A1, pancreatic): (TS19, immunohistochemistry) PMID:17609113
- Lats1 (large tumor suppressor): (TS19, immunohistochemistry) PMID:40081783
- Lats2 (large tumor suppressor 2): (TS19, immunohistochemistry) PMID:40081783
- Hif1a (hypoxia inducible factor 1, alpha subunit): (TS19, immunohistochemistry) PMID:25186293
- Wwtr1 (WW domain containing transcription regulator 1): (TS19, immunohistochemistry) PMID:40081783

Structure: pancreas primordium epithelium
Identifier: EMAPA:35647
Parent terms: is a foregut-midgut junction epithelium; part of pancreas primordium
